glycosaminoglycan biosynthetic process
Gallus gallus, Gene Ontology annotations

The chemical reactions and pathways resulting in the formation of glycosaminoglycans, any one of a group of linear polysaccharides composed of repeating disaccharide units.

Identifier: GO:0006024
Synonyms: glycosaminoglycan anabolism; glycosaminoglycan biosynthesis; glycosaminoglycan formation; glycosaminoglycan synthesis
Parent terms: is a aminoglycan biosynthetic process; is a glycosaminoglycan metabolic process
Child terms with annotated genes: hyaluronan biosynthetic process (3)
Aspect: biological process
Evidence codes: IBA biological aspect of ancestor; IEA electronic annotation

Genes annotated directly (2):
- UGDH (UDP-glucose 6-dehydrogenase): involved in, IBA; IEA
- B3GALT6 (beta-1,3-galactosyltransferase 6): involved in, IBA; IEA

Genes annotated directly: involved in, IEA (11):
- EXT1 (exostosin glycosyltransferase 1)
- B3GAT3 (beta-1,3-glucuronyltransferase 3)
- B4GALT7 (beta-1,4-galactosyltransferase 7)
- HEXA (hexosaminidase subunit alpha)
- A0A8V0Z1U8
- TGDS (TDP-glucose 4,6-dehydratase)
- HS3ST1 (heparan sulfate-glucosamine 3-sulfotransferase 1)
- HS3ST1L (heparan sulfate glucosamine 3-O-sulfotransferase 1-like 1)
- B3GAT1 (beta-1,3-glucuronyltransferase 1)
- HS3ST3A1 (heparan sulfate-glucosamine 3-sulfotransferase 3B1)
- UXS1 (UDP-glucuronate decarboxylase 1)

Further genes annotated to more specific terms (3):
- HAS2 (hyaluronan synthase 2)
- ABCC5 (ATP binding cassette subfamily C member 5)
- HAS3 (hyaluronan synthase 3)
